FANCI
Homo sapiens, miEAA, NPInter mature

microRNAs (32):
hsa-miR-449b-3p, hsa-miR-582-3p, hsa-miR-196b-3p, hsa-miR-892b, hsa-miR-552-3p, hsa-miR-331-3p, hsa-miR-502-3p, hsa-miR-587, hsa-miR-4303, hsa-miR-4273, hsa-miR-4325, hsa-miR-323a-3p, hsa-miR-4277, hsa-miR-379-3p, hsa-miR-526b-3p, hsa-miR-34a-3p, hsa-miR-3184-5p, hsa-miR-205-3p, hsa-miR-449a, hsa-miR-505-3p, hsa-miR-885-3p, hsa-miR-34c-3p, hsa-miR-3143, hsa-miR-507, hsa-miR-557,
hsa-miR-1178-3p, hsa-miR-155-3p, hsa-miR-196a-3p, hsa-miR-1256, hsa-miR-935, hsa-miR-411-3p, hsa-miR-345-5p
